SPATA18
Homo sapiens, miEAA, NPInter mature

microRNAs (12):
hsa-miR-1324, hsa-miR-298, hsa-miR-3166, hsa-miR-4279, hsa-miR-4291, hsa-miR-432-3p, hsa-miR-4325, hsa-miR-515-3p, hsa-miR-519e-3p, hsa-miR-589-3p, hsa-miR-650, hsa-miR-922
